microRNA set: negative regulation of epithelial cell apoptotic process (GO:1904036)
Species: Homo sapiens
Database: miEAA, GO Annotations mature

microRNAs (1):
- hsa-miR-182-5p
